Gene list: PMC6420765-12864 2019 5550 MOESM5 ESM.xlsx-D4 Vs D9-Unnamed 5 CENPX
Species: Homo sapiens
Database: Enrichr library Rummagene transcription factors
Study: PMC6420765
Set type: gene sets mined from supplementary tables of open-access papers
Resource: https://rummagene.com/

Genes (56):
ADRA2C, AIF1, ANPEP, APELA, APLNR, AQP5, ASS1, CD1D, CDX2, CER1, COL9A2, CXCL5, CXCL6, EOMES, EVX1, FGF17, FGF3, FOXF1, GAD1, GAL, GJA1, HES3, HES7, IL23A, LEFTY2,
LHX1, MESP1, MESP2, MFAP4, MIXL1, MSGN1, NTS, PCDH8, PF4, PF4V1, PLA2G2A, PMAIP1, POU5F1, POU5F1B, PSMB8, RAB26, RARRES2, RIPPLY2, SERPINE2, SFRP2, SHFL, SHISAL2B, SMIM24, SNAI2, SP5,
SP8, TBX6, TBXT, TNP1, WNT8A, ZIC3
